Organism: Danio rerio
Source: FishEnrichr library GO Biological Process 2018
Set type: genes annotated to a Gene Ontology biological process

Genes (14):
- calca (calcitonin related polypeptide alpha)
- casr (calcium sensing receptor)
- cnnm2a (cyclin and CBS domain divalent metal cation transport mediator 2a)
- cnnm2b (cyclin and CBS domain divalent metal cation transport mediator 2b)
- fgf23 (fibroblast growth factor 23)
- fhl1b (four and a half LIM domains 1b)
- gcm2 (GCM transcription factor 2)
- nr3c1 (nuclear receptor subfamily 3, group C, member 1 (glucocorticoid receptor))
- pth1a (parathyroid hormone 1a)
- slc39a7 (solute carrier family 39 member 7)
- tfap2b (transcription factor AP-2 beta)
- trpm7 (transient receptor potential cation channel, subfamily M, member 7)
- trpv6 (transient receptor potential cation channel, subfamily V, member 6)
- vdra (vitamin D receptor a)

Gene set: divalent inorganic cation homeostasis (GO:0072507)
